Organism: Homo sapiens
Source: Enrichr library Rummagene kinases
Set type: gene sets mined from supplementary tables of open-access papers
Resource: https://rummagene.com/

Genes (243):
ACACB, ACTC1, ACYP2, ADAM17, ADAMTS10, ADCY9, ADGRG6, ADORA1, AGAP1, ALCAM, ALDH1L2, ANTXR1, APH1B, ARHGEF10L, ARID1B, ARRDC2, ARRDC3, ATF6, ATP2B4, C5, CA8, CACNB4, CALCA, CALCR, CCDC146,
CCDC40, CCND3, CCNH, CCNY, CD99, CEBPD, CELF2, CHKA, CHPT1, CLEC4E, CMSS1, CNRIP1, COL14A1, COX19, CPM, CRISPLD2, CRTC1, CSGALNACT1, CTDSPL, CTTNBP2, CYTH3, DAAM1, DAPK1, DDIT4, DEPTOR,
DES, DGKH, DHRSX, DICER1, DLGAP2, DOCK5, DTNA, DTX2, EAF2, EFCAB3, ELL2, ELMO1, ENSA, ERI3, EVA1C, FAH, FAM174B, FAM241A, FCGR2A, FCGR2B, FCGR2C, FGD2, FKBP5, FMN1, FOXN3,
FOXO1, FRAT1, GAB1, GALNT2, GARNL3, GCLC, GFOD1, GLCCI1, GLIS3, GNB5, GPAT4, GPCPD1, GPR132, GRB10, GREB1, HCLS1, HECTD4, HERPUD1, HGSNAT, HTRA1, IGF1R, IGSF21, IKZF2, IL6ST, IMMP2L,
ING5, INSR, INTS10, IQCJ-SCHIP1, ITPK1, JAK1, KATNAL1, KATNAL2, KLF7, KLF9, LDLRAD4, LMO1, LONRF1, MAN1A1, MAP3K6, MB, MITF, MKLN1, MLLT6, MS4A14, MS4A4A, MS4A4E, MXD4, MYL2, NCK2,
NCKIPSD, NCOA3, NHSL1, NIPSNAP3A, NIPSNAP3B, NLRP1, NPPA, NPPB, NPR2, NREP, NSL1, NUDT16, OGFRL1, P2RY12, P2RY13, PALD1, PAPOLG, PCBP3, PDE3B, PDE4D, PDE7B, PDGFB, PDGFC, PDK4, PECAM1,
PELI2, PER1, PHLPP1, PIAS2, PICALM, PIEZO1, PIK3IP1, PLCE1, PLEKHA1, PMS1, PPARGC1B, PRELID2, PRIMPOL, PRKCE, PSMA1, PSME4, PSTPIP2, RAB11FIP3, RANBP17, RCSD1, RERE, RIN3, RNF6, RTN4RL1, SCAF8,
SESN1, SFXN5, SGMS1, SH2D4A, SH3BP5, SHMT1, SIRT5, SKI, SLC19A2, SLC1A3, SLC2A13, SLCO3A1, SLITRK4, SMAP2, SMARCA2, SMIM3, SMYD4, SORT1, SPATS2L, SREBF2, SRGAP1, SRGAP2, SRSF12, ST6GALNAC3, STARD9,
STX3, SUPT3H, SUSD6, SYCP3, SYNDIG1, SYNE3, TBC1D15, TBXAS1, TCAP, TFCP2L1, THOC3, THRB, TIMP3, TLR2, TMC7, TMEM255B, TPK1, TPM1, TRA2B, TRIM7, TSC22D2, TSC22D3, TSGA10, TSHR, TXNIP,
USP13, USP24, UST, WASHC2A, WASHC2C, WLS, YAF2, ZBTB16, ZC3H12D, ZCCHC14, ZDHHC14, ZFAND5, ZMAT1, ZMIZ1, ZMYND11, ZNF189, ZNF706, ZNF846

Gene list: PMC9528698-NIHMS1835045-supplement-Supp Table 44 21.xlsx-TTN control-Gene TTN
Study: PMC9528698
